Organism: Homo sapiens
Source: DGIdb

Targets (6):
- ATXN2 (ataxin 2): DTC
- GLP1R (glucagon like peptide 1 receptor): DTC
- IDH1 (isocitrate dehydrogenase (NADP(+)) 1): DTC
- KDM4A (lysine demethylase 4A): DTC
- RARA (retinoic acid receptor alpha): DTC
- SMAD3 (SMAD family member 3): DTC

Compound: GERONTOXANTHONE H
